Organism: Drosophila melanogaster
Source: Gene Ontology annotations
Aspect: biological process
Evidence codes: IEA electronic annotation

Genes annotated directly (3):
- CG6574 (uncharacterized protein): involved in, IEA
- CG17036 (uncharacterized protein): involved in, IEA
- CG14694 (uncharacterized protein): involved in, IEA

Further genes annotated to more specific terms (8):
- CG3556 (uncharacterized protein)
- CG6293 (uncharacterized protein)
- nebu (nebulosa)
- Nrx-1 (Neurexin 1)
- Rift (Riboflavin transporter)
- Tpc1 (Thiamine pyrophosphate carrier protein 1)
- Tpc2 (Thiamine pyrophosphate carrier protein 2)
- w (white)

GO term: vitamin transport
The directed movement of vitamins into, out of or within a cell, or between cells, by means of some agent such as a transporter or pore. A vitamin is one of a number of unrelated organic substances that occur in many foods in small amounts and that are necessary in trace amounts for the normal metabolic functioning of the body.
Identifier: GO:0051180
Parent terms: is a transport
Child terms with annotated genes: thiamine transport (4); cobalamin transport (1); riboflavin transport (2); vitamin transmembrane transport (6); dehydroascorbic acid transport (1); vitamin A transport (1)
